# PAX8 (paired box 8)

Organism: Homo sapiens
Source: ChEA3 tissue library, upper GI
Content: genes co-expressed with the factor in samples of this tissue

Co-expressed genes (300):
SLC39A12, RP5-1099D15.1, RP3-401D24.1, MTND5P28, OLIG3, RP11-51C14.1, RP11-1079K10.1, ISM2, RP11-49P4.7, RP11-107F6.4, CACYBPP2, NDUFB4P3, HES5, AC087163.2, RP11-941H19.2, THRAP3P1, TUBBP8, GAPDHP70, ZFYVE9P1, RP11-146B14.1, SEPTIN7P8, NBEAP3, GS1-259H13.13, RP11-330M2.4, ULK4P2,
HNRNPCP3, FLVCR2, CTD-2026G22.1, TEKT4, CA3, DCLK3, CTD-2666L21.2, GOLT1A, TCAF2P1, RP11-439L8.2, APOBEC3H, MTND4P16, CAPN3, MTND5P26, CYREN, FAM91A1, AL078584.1, CCM2L, LEMD1, SPEF1, MALL, ADPRHL1, INCA1, RP11-50E11.2, WDR81,
STRIP1, RP11-848G14.2, TMEM265, CTC-250P20.2, CLCA3P, FAM25BP, RP11-343C2.9, HCG22, CLDN34, FMO2, AC096579.13, CTD-2547E10.6, RP11-236F9.2, KRT18P34, CALML3, SFTA3, AQP2, TUBA3D, AP005242.1, RP11-84A14.6, RP11-55J15.2, GPR79P, RP11-141C7.5, PPP1R2P1, RP11-403I13.9,
RBBP4P2, CTD-2285G11.1, UBE2L4, SAA4, AC010642.2, PCBP2P1, PRSS51, RP11-369J21.13, RP11-403P17.5, SNX18P26, AL450992.6, LDC1P, SIGLEC22P, WHR1B, RP11-392E22.5, RP11-885B4.2, RP11-69H7.2, RP11-23J9.6, SAA2-SAA4, TSSK2, AGAP13P, CYP4A26P, TRGV2, PDZK1P1, TRBV27,
OR5BK1P, RP11-58C22.1, OOSP1, TSSK1B, RP11-495P10.10, AC003958.1, KRT41P, XXBAC-BPG181B23.6, MED28P7, CDRT15, RP11-73B2.6, ACOT6, RP11-1036E20.7, RP11-690I21.3, AC007272.3, MT1DP, AC114737.3, RP11-15B24.3, NUP210P3, RP11-100G15.12, DPPA2P4, BMS1P7, CYP4F25P, RP11-274B21.13, CH17-478G19.2,
RP3-511B24.5, TP53TG3D, IFITM4P, IGKJ2, NBPF5P, XXBAC-BPG32J3.20, RP11-303G3.6, HHATL, TUBA3E, KRTAP5-2, IGKV3OR2-268, C5orf67, AC027682.1, RP11-1221G12.2, OR7E28P, TTN, ANKRD20A17P, PGBD4P3, RP11-645C24.4, DEFB109B, ANTXRLP1, RBMY2CP, RBMY2DP, RBMY2BP, GLUD1P6,
IGKJ1, RP5-1173I20.1, PARP4P3, RNF2P1, RP11-96A1.4, RP11-404P21.9, BP-2171C21.2, AC131097.4, AC018804.6, TMSB4XP6, UOX, OR1H1P, RP11-231I13.2, DUXAP8, SPDYE18, ADAM21, BMS1P3, IMPA1P1, TRIM17, SPTLC1P1, RPL23AP1, AP002884.2, RP11-193F5.4, AC004381.8, OR8T1P,
RP11-702H23.2, ANTXRL, KRT18P7, OR6E1P, REG3G, RP11-262H14.11, MYBPC1, NBPF7P, TRGV1, IGHGP, OR5BA1P, GRIFIN, OR52V1P, RP11-192N10.2, AC098826.5, AC010547.9, FDPSP7, MRPS6P2, C3orf80, IGKJ4, RP11-119F19.4, SYT14P1, DDIT4L, IQANK1, RP11-157L3.6,
OR5BT1P, LDHAL6B, AC144568.4, ST3GAL1P1, AC007389.1, RP11-402G3.5, RNY4P13, RP11-132M7.2, UMOD, TRGV5, HPD, CTD-2313N18.7, RP3-465N24.5, IGHE, CATSPERZ, FAM91A3P, NLRP3P1, UBE2L2, RAB40AL, TPBGL, HSFY2, RP11-403I13.4, GCSHP3, RP11-23J9.7, EEF1GP4,
BMS1P21, RP11-119D9.4, AC073464.7, RPL29P23, AC055876.1, RP11-81A22.5, PKD1L3, CSPG4P13, RP13-210D15.9, CYP2G1P, UBE2Q2P11, KRT18P60, SIGLEC6, HNRNPA1P7, FRG2KP, FAM238A, PFN1P10, CDRT15P1, OR6F1, FAM90A12, TRGV3, ZP3RP, MAL2, RP11-12A20.11, NUS1P2,
RP11-65N13.6, RP11-508N22.9, RP11-403F21.4, IFNWP19, AKR1C8, RP11-506K19.1, RP11-346M5.1, AC093724.2, CTD-2575K13.6, NRN1L, KRT37, MYH7, DPYS, KCNK4, TRGV4, MYOT, RP11-402G3.3, HMGN2P27, CEACAM20, VWFP1, RP11-723O4.3, SPATA20P1, EIF4BP2, FAM187B2P, UHRF2P1,
ANKRD18CP, MAGEB17, RP11-119J18.1, ZBTB32, CLSTN2, RPL23AP51, C3orf85, ZNF705EP, RP13-228J13.10, RP1-172N19.1, OR5E1P, GAPDHS, PRR13P1, DRC11L, AC092835.2, CPO, ORM1, HSD3BP5, FGL1, MT1CP, PPP1R9B, SLC6A21P, ENPP7P4, IGKV1D-33, CACNA1S
